Organism: Mus musculus
Source: Mouse Genome Informatics, Mammalian Phenotype annotations of single-gene genotypes

Genes whose perturbation gives this phenotype (4):
- Nkx2-5 (NK2 homeobox 5): Nkx2-5<tm1.1Hkas>/Nkx2-5<+> PMID:25028484
- Tgfbr3 (transforming growth factor, beta receptor III): Tgfbr3<tm1Stv>/Tgfbr3<tm1Stv> PMID:12773577
- Baiap2 (brain-specific angiogenesis inhibitor 1-associated protein 2): Baiap2<Gt(XG757)Byg>/Baiap2<Gt(XG757)Byg> PMID:28067313
- Calr (calreticulin): Calr<tm1Star>/Calr<tm1Star> PMID:10739657

Further genes annotated to more specific terms (92):
- vsd
- b2b2696.1Clo
- Brd2 (bromodomain containing 2)
- Cplane1 (ciliogenesis and planar polarity effector 1)
- Smarca4 (SWI/SNF related, matrix associated, actin dependent regulator of chromatin, subfamily a, member 4)
- b2b1200Clo
- Pax3 (paired box 3)
- l11Jus16
- Col4a2 (collagen, type IV, alpha 2)
- Fgfrl1 (fibroblast growth factor receptor-like 1)
- Nos3 (nitric oxide synthase 3, endothelial cell)
- Cfc1 (cryptic, EGF-CFC family member 1)
- Mybphl (myosin binding protein H-like)
- Lrp2 (low density lipoprotein receptor-related protein 2)
- Pierce1 (piercer of microtubule wall 1)
- Cog6 (component of oligomeric golgi complex 6)
- Rxra (retinoid X receptor alpha)
- b2b1801.2Clo
- Tbx5 (T-box 5)
- Slc5a7 (solute carrier family 5 (choline transporter), member 7)
- Hectd1 (HECT domain E3 ubiquitin protein ligase 1)
- Robo1 (roundabout guidance receptor 1)
- Nat8f5 (N-acetyltransferase 8 (GCN5-related) family member 5)
- Sall4 (spalt like transcription factor 4)
- Setd5 (SET domain containing 5)
- b2b2696Clo
- Fgfr2 (fibroblast growth factor receptor 2)
- Tcf7l2 (transcription factor 7 like 2, T cell specific, HMG box)
- Adamts6 (ADAM metallopeptidase with thrombospondin type 1 motif 6)
- Fgf15 (fibroblast growth factor 15)
- Ccdc39 (coiled-coil domain containing 39)
- Pdgfrb (platelet derived growth factor receptor, beta polypeptide)
- Odad2 (outer dynein arm docking complex subunit 2)
- Baz1b (bromodomain adjacent to zinc finger domain, 1B)
- Dnm2 (dynamin 2)
- Shroom3 (shroom family member 3)
- Ssr2 (signal sequence receptor, beta)
- b2b2025Clo
- Dnaaf4 (dynein axonemal assembly factor 4)
- Hic2 (hypermethylated in cancer 2)
- b2b1511Clo
- Sufu (SUFU negative regulator of hedgehog signaling)
- Xirp2 (xin actin-binding repeat containing 2)
- Dnah11 (dynein, axonemal, heavy chain 11)
- Trappc10 (trafficking protein particle complex 10)
- Atp11a (ATPase, class VI, type 11A)
- b2b827Clo
- Chtop (chromatin target of PRMT1)
- Rala (Ras like proto-oncogene A)
- b2b842Clo
- Smg9 (SMG9 nonsense mediated mRNA decay factor)
- b2b1511.1Clo
- b2b1879Clo
- b2b2736Clo
- Otud7b (OTU domain containing 7B)
- Tent5c (terminal nucleotidyltransferase 5C)
- B9d2 (B9 protein domain 2)
- Psph (phosphoserine phosphatase)
- b2b145Clo
- Cfap53 (cilia and flagella associated protein 53)
- Matr3 (matrin 3)
- Bmpr2 (bone morphogenetic protein receptor type 2)
- b2b1519Clo
- Cxcr4 (C-X-C motif chemokine receptor 4)
- Tll1 (tolloid-like)
- Tpbpa (trophoblast specific protein alpha)
- Sh3pxd2a (SH3 and PX domains 2A)
- Psme4 (proteasome (prosome, macropain) activator subunit 4)
- Crim1 (cysteine rich transmembrane BMP regulator 1)
- b2b191Clo
- Cert1 (ceramide transporter 1)
- Capza2 (capping actin protein of muscle Z-line subunit alpha 2)
- H13 (histocompatibility 13)
- Rpgrip1l (Rpgrip1-like)
- Megf8 (multiple EGF-like-domains 8)
- Morc2a (microrchidia 2A)
- b2b1801Clo
- Fbln1 (fibulin 1)
- Tulp4 (TUB like protein 4)
- Ltap1 (lipid transport auxiliary protein 1)
- Actn4 (actinin alpha 4)
- Cc2d2a (coiled-coil and C2 domain containing 2A)
- Trip11 (thyroid hormone receptor interactor 11)
- Mapk7 (mitogen-activated protein kinase 7)
- Xpnpep1 (X-prolyl aminopeptidase (aminopeptidase P) 1, soluble)
- Plagl1 (pleiomorphic adenoma gene-like 1)
- Smad6 (SMAD family member 6)
- Slit2 (slit guidance ligand 2)
- Dhx35 (DEAH-box helicase 35)
- Traf6 (TNF receptor-associated factor 6)
- Cmip (c-Maf inducing protein)
- Hey2 (hairy/enhancer-of-split related with YRPW motif 2)

Phenotype: abnormal interventricular septum muscular part morphology
any structural anomaly of the muscular portion of the wall between the two lower chambers of the heart
Identifier: MP:0010498
Synonyms: abnormal muscular interventricular septum morphology
Parent terms: is a abnormal interventricular septum morphology
Child terms with annotated genes: muscular ventricular septal defect (94)
